# foregut vascular element

Organism: Mus musculus
Source: Alliance of Genome Resources curated wild-type expression
Aspect: anatomical structure

Genes expressed here (1):
- Pald1 (phosphatase domain containing, paladin 1): (TS22, knock-in reporter) PMID:22354871

Identifier: EMAPA:16556
Parent terms: is a alimentary system vascular element; part of foregut
